Organism: Nakaseomyces glabratus CBS 138
Source: Gene Ontology annotations
Aspect: biological process
Evidence codes: IEA electronic annotation

Genes annotated directly: acts upstream of or within, IEA (8):
VPS24 DID4 CAGL0L02101g CAGL0G04543g CAGL0J04906g CAGL0L03179g CAGL0D04246g SNF7

Further genes annotated to more specific terms (17):
CAGL0G08063g, CAGL0J04488g, CAGL0F07051g, CAGL0J04312g, CAGL0H05181g, VPS27, CAGL0L09020g, CAGL0I07095g, CAGL0M05027g, RSP5, CAGL0C04719g, CAGL0G01430g, CAGL0I06402g, CAGL0A00781g, CAGL0K10076g, CAGL0K02761g, CAGL0E06226g

GO term: vacuolar transport
The directed movement of substances into, out of or within a vacuole.
Identifier: GO:0007034
Parent terms: is a intracellular transport
Child terms with annotated genes: protein targeting to vacuole (8); Golgi to vacuole transport (3); late endosome to vacuole transport (11)
